GO0030279 negative regulation of ossification
Rattus norvegicus, miEAA, miRWalk GO mature

microRNAs (3):
rno-miR-1-3p, rno-miR-15b-5p, rno-miR-16-5p
